Organism: Aspergillus nidulans FGSC A4
Source: Gene Ontology annotations
Aspect: biological process
Evidence codes: IBA biological aspect of ancestor; IEA electronic annotation; IMP mutant phenotype

Genes annotated directly (3):
- ANIA_05134 (glutamate synthase (NADH)): involved in, IBA; IEA
- ANIA_07451 (glutamate dehydrogenase (NAD(+))): involved in, IMP PMID:173707
- glnA (glutamate--ammonia ligase): involved in, IEA

GO term: ammonia assimilation cycle
The pathway by which ammonia is processed and incorporated into a cell. In an energy-rich (glucose-containing), nitrogen-poor environment, glutamine synthetase and glutamate synthase form an ammonia assimilatory cycle, in which ammonia is incorporated into L-glutamate to form L-glutamine, which then combines with alpha-ketoglutarate to regenerate L-glutamate. This ATP-dependent cycle is essential for nitrogen-limited growth and for steady-state growth with some sources of nitrogen.
Identifier: GO:0019676
Synonyms: glutamate metabolic process via glutamine and ammonia; glutamate metabolism via glutamine and ammonia
Parent terms: is a glutamate metabolic process; is a L-glutamine metabolic process; is a nitrogen utilization
